intracellular sterol transport
Arabidopsis thaliana, Gene Ontology annotations

The directed movement of sterols within cells.

Identifier: GO:0032366
Parent terms: is a sterol transport; is a intracellular lipid transport
Child terms with annotated genes: intracellular cholesterol transport (1)
Aspect: biological process
Evidence codes: IEA electronic annotation

Genes annotated directly: involved in, IEA (8):
- ARV2 (Arv1-like protein)
- AT3G11780 (MD-2-related lipid recognition domain-containing protein / ML domain-containing protein)
- AT2G16005 (MD-2-related lipid recognition domain-containing protein)
- AT3G44100 (MD-2-related lipid recognition domain-containing protein)
- AT5G06480 (Immunoglobulin E-set superfamily protein)
- AT2G26370 (MD-2-related lipid recognition domain-containing protein)
- AT5G23830 (MD-2-related lipid recognition domain-containing protein)
- ARV1 (ARV1 family protein)

Further genes annotated to more specific terms (1):
AT5G16210
